Apoptosis drivers, FerrDb: gene and evidence
Organism: Homo sapiens
Each line gives the evidence, then the gene.

GOBP: positive regulation of apoptotic process [TRIM35 promotes Apoptosis; go] -> TRIM35
GOBP: positive regulation of apoptotic process [CD40LG promotes Apoptosis; go] -> CD40LG
GOBP: positive regulation of apoptotic process [BID promotes Apoptosis; go] -> BID
GOBP: positive regulation of apoptotic process [HMGB1 promotes Apoptosis; go] -> HMGB1
GOBP: positive regulation of apoptotic process [SRC promotes Apoptosis; go] -> SRC
GOBP: positive regulation of apoptotic process [TFAP4 promotes Apoptosis; go] -> TFAP4
GOBP: positive regulation of apoptotic process [STK4 promotes Apoptosis; go] -> STK4
GOBP: positive regulation of apoptotic process [SLC9A1 promotes Apoptosis; go] -> SLC9A1
GOBP: positive regulation of apoptotic process [ATM promotes Apoptosis; go] -> ATM
GOBP: positive regulation of apoptotic process [RASSF6 promotes Apoptosis; go] -> RASSF6
GOBP: positive regulation of apoptotic process [KLF11 promotes Apoptosis; go] -> KLF11
GOBP: positive regulation of apoptotic process [HMOX1 promotes Apoptosis; go] -> HMOX1
GOBP: positive regulation of apoptotic process [TP73 promotes Apoptosis; go] -> TP73
GOBP: positive regulation of apoptotic process [KATNB1 promotes Apoptosis; go] -> KATNB1
GOBP: positive regulation of apoptotic process [PLA2R1 promotes Apoptosis; go] -> PLA2R1
GOBP: positive regulation of apoptotic process [DLC1 promotes Apoptosis; go] -> DLC1
GOBP: positive regulation of apoptotic process [GRIK2 promotes Apoptosis; go] -> GRIK2
GOBP: positive regulation of apoptotic process [LGALS1 promotes Apoptosis; go] -> LGALS1
GOBP: positive regulation of apoptotic process [PNMA5 promotes Apoptosis; go] -> PNMA5
GOBP: positive regulation of apoptotic process [ITGA1 promotes Apoptosis; go] -> ITGA1
GOBP: positive regulation of apoptotic process [RNF122 promotes Apoptosis; go] -> RNF122
GOBP: positive regulation of apoptotic process [ADCY10 promotes Apoptosis; go] -> ADCY10
GOBP: positive regulation of apoptotic process [ZC3H8 promotes Apoptosis; go] -> ZC3H8
GOBP: positive regulation of apoptotic process [SQSTM1 promotes Apoptosis; go] -> SQSTM1
GOBP: positive regulation of apoptotic process [ADAM8 promotes Apoptosis; go] -> ADAM8
